Organism: Candidozyma auris
Source: Gene Ontology annotations
Aspect: molecular function
Evidence codes: IEA electronic annotation

Genes annotated directly (3):
- B9J08_003432: enables, IEA
- CJI97_003369: enables, IEA
- B9J08_000260: enables, IEA

GO term: translation initiation factor binding
Binding to a translation initiation factor, any polypeptide factor involved in the initiation of ribosome-mediated translation.
Identifier: GO:0031369
Parent terms: is a protein binding
